EEM syndrome
Homo sapiens, GenCC gene-disease validity submissions

Identifier: MONDO:0009155

Genes (1):
- CDH3 (cadherin 3): definitive (autosomal recessive, Ambry Genetics); definitive (autosomal recessive, ClinGen) PMID:11544476 PMID:12445216; strong (autosomal recessive, Labcorp Genetics (formerly Invitae)) PMID:15805154 PMID:18199584; supportive (autosomal recessive, Orphanet) PMID:15805154 PMID:22140374; 1 more
